Organism: Pseudomonas syringae pv. tomato DC3000
Source: iModulonDB, dataset modulome
Method: independent component analysis of an RNA expression compendium
Expression variance explained: 0.74%

Member genes:
- lpxB (PSPTO_1547): lipid-A-disaccharide synthase [Cell wall/membrane/envelope biogenesis]
- PSPTO_3101: TolC family protein [Cell wall/membrane/envelope biogenesis]
- aceF (PSPTO_5006): dihydrolipoyllysine-residue acetyltransferase [Energy production and conversion]

iModulon: Unchar-7 iModulon
Function: lipid-A-disaccharide synthase, TolC family protein, dihydrolipoyllysine-residue acetyltransferase
Category: Uncharacterized
